# Fryns syndrome

Organism: Homo sapiens
Source: Enrichr library Rare Diseases AutoRIF Gene Lists
Set type: genes associated with a disease
Resource: https://amp.pharm.mssm.edu/geneshot/

Genes (35):
FBN2, CHST14, CLPS, FBN1, LAS1L, MSC, RPS6KA3, C6, DISP1, POLE, ARX, C3, SHH, SUSD4, NKAP, DMD, TGFBR1, KAT6B, SACS, OFD1, ATR, ATRX, MECP2, UPF3B, ZDHHC9,
PIGN, PIGV, GLI3, TGFBR2, GPI, MED12, MED13L, GATA4, HLX, MOS
